Organism: Mus musculus
Source: Enrichr library Allen Brain Atlas
Set type: genes expressed above or below the brain average in a brain structure
Resource: http://www.brain-map.org/

Up-regulated or higher (301):
Dcc, Abi1, Acap2, Actr3, Adamts17, Add3, Aff4, Ahcyl2, Ak5, Anxa11, Arhgap39, Arhgef25, Arid1b, Arsb, Auts2, B4galt4, Brd2, Btbd3, Btbd9, C1ql2, C21ORF91, Ca12, Cacna1h, Cadm2, Camkk1,
Carmil1, Cbfa2t3, Cbfb, Cblb, Ccbe1, Ccdc85a, Cdc23, Cdc42se2, Cdh9, Cdk12, Cfp, Ciita, Clock, Clstn2, Clvs2, Cog4, Cpox, Cpsf6, Cramp1, Crispld1, Crlf1, Crtc1, Cttn, Cxcl12, Cyp7b1,
Cys1, Cyth1, Dab1, Dars1, Dcaf1, Dcakd, Dennd2b, Dhx33, Dlst, Doc2b, Dock10, Dot1l, Dscaml1, Dsp, Dyrk1b, Eapp, Edem2, Ehd1, Ehd3, Eif4e3, Elp2, Emg1, Epha4, Epha7, Ezh1,
Fam114a2, Fat4, Fbxo34, Fbxo41, Foxk1, Fyco1, Fyn, Gabra5, Gabrr2, Galnt17, Glis3, Gmppa, Gnaq, Gng10, Gpc4, Gpd2, Gpr161, Grin2a, Gse1, Gtf2h5, Hdac1, Hebp1, Hnrnpab, Htr4, Ifi204,
Il1r1, Il1rap, Ints6, Ip6k2, Ippk, Iqgap2, Islr2, Itch, Itga7, Kbtbd7, Kcng3, Elk1, Kcnj6, Kctd12, Kctd4, Kctd6, KIAA1244, KIAA2022, Klf13, Kptn, Lats2, Lct, Lhfpl2, Lingo2, Lman2l,
Lonrf3, Lrp1b, Lrrtm4, Lyst, Map3k2, Map3k4, Mapk3, Mas1, Maz, Mbd5, Mcm6, Med12l, Med13, Mfap3, Mib1, Mindy3, Mmd2, Mmgt1, Morc3, Mpdz, Mrtfa, Mta2, Mtmr1, Mtmr12, Nadk,
Ncor1, Ncor2, Net1, Nfia, Nhsl1, Nmt1, Nop58, Nprl3, Nr3c2, Nrp1, Nsa2, Nsd3, Nsun7, Ntf3, Nudt13, Nup188, Orai2, Pa2g4, Pabpc1, Pcdh20, Pcgf6, Pde4dip, Pim2, Pip5k1a, Pip5k1b,
Pitpnm2, Pkia, Plekha2, Plk5, Pomgnt1, Ppfia2, Ppp1r10, Ppp1r13b, Ppp1r1a, Prdm5, Prox1, Psma1, Psme3, Pygo1, Qrich1, Rab8b, Rack1, Ralgapa2, Ranbp6, Rasal2, Rasl10a, Rbbp5, Rbm15, Rchy1, Rere,
Rfx3, Rlf, Rnf114, Rnf19a, Rnf4, Rpl22, Rprd1a, Rps10, Rps15a, Rps17, Rpusd3, Rras2, Safb2, Sdcbp, Sema5a, Setd2, Setd5, Sfswap, Sgsm2, Sh3bp5, Sh3gl1, Shisa6, Shkbp1, Shprh, Sipa1l2,
Sipa1l3, Siral2, Skic8, Slc29a4, Slc36a2, Slc39a6, Slc44a5, Slc4a7, Slc6a15, Slc7a14, Smarca5, Smarcad1, Smarcd2, Smoc2, Snrnp40, Sntb2, Sntg1, Sorbs1, Spink8, Spns2, Srek1, Sri, Srsf10, St18, St6galnac3,
St7, Stx6, Stxbp6, Suz12, Sybu, Synpr, Syt17, Tada1, Tdo2, Tgfb2, Thbs3, Tle1, Tmcc1, Tmem108, Tmem131l, Tnfaip8l3, Tnfrsf25, Tnik, Tnr, Tnrc6c, Tomm34, Tpst1, Trpc6, Trpm3, Trps1,
Tsc2, Ube2g2, Ubxn4, Uhrf2, Unc5a, Upf1, Usp47, Vps13b, Vps13c, Vwa3b, Wipi2, Xpr1, Xrn1, Yipf1, Ywhab, Zbtb16, Zbtb20, Zcchc7, Zeb2, Zfp90, Zfpm2, Zhx1, Zhx2, Zkscan1, Zmym4,
ZNF189

Down-regulated or lower (300):
Asl, Dhrs13, Arhgef15, Enpp2, Qdpr, Mapk6, Gjd2, Eml2, Sorcs1, Scn4b, Sox10, Sc5d, Pla2g6, Itga2b, Mest, Yars2, Ttc39a, Thap4, Dct, Myo10, Rhog, Yif1a, Rnd2, Plk3, Ankrd34b,
Slc30a9, Dnlz, Gsr, Adam23, Rdx, Cit, Peg10, Nme5, Plk4, Nap1l5, Ankrd55, Cd1d1, Slc12a3, Arhgef10l, Chrm2, Cadm4, Slc7a10, Fnbp1, Elovl1, Osbpl9, Gatm, Rragc, Mog, Vat1l, Snapc1,
Nudt18, Atp1b3, Eif5a2, Cd180, Fhod3, Plp1, Pvalb, Atp5mf, Ncoa7, Anxa5, Fgf12, Septin4, Sdf2, P2ry14, Isg15, Pdcd11, Tfpi, Ethe1, Tppp3, Trappc4, Gabra3, Slc6a9, Scamp3, Dusp10, Sik3,
Tpbg, Grid2, Abhd8, Kctd9, Gkap1, Ndufa6, Gabrg1, Stmn2, Clcn5, Cdyl2, Aanat, Sema4g, Adamtsl3, Tmem41b, Tmem63a, Rims2, Rassf2, Carmil3, Stmn3, Utrn, Myh14, Ido1, FAM127A, Kcnj10, Alms1,
Arhgap36, Prmt1, Sema6a, Prr18, Kcnt1, Npc1, Resp18, Mastl, Cryab, Rnd1, Fdps, Jkamp, Slc38a1, Ret, Penk, Tmem163, Podxl2, S100a10, Cdh18, Plekhh1, Adamts4, Atg16l2, Nherf2, Gng11, Gria4,
Bcl2, Tbc1d4, Pigz, Tmem94, Pip5kl1, Prune2, Cdhr3, Fbxo2, Mab21l1, Astn2, Nrsn2, Lrrc8a, Ano10, Hsf4, Cdh7, Hhatl, Irx3, Cd99l2, Zcchc12, Omg, Gtf2ird1, Gap43, Sv2c, Txndc17, Fam20c,
Sgsm1, Cer1, Fa2h, Wwox, Zdhhc9, Trim66, Lgr5, Sdr39u1, Th, Rcan2, Rnd3, Adss1, Slc6a11, Gpr6, Lrrc27, Rasgrp2, Plcb4, Slc8a3, L1cam, Fkbp6, Slc32a1, Col24a1, Entpd3, Lhx5, Hlx,
Apc2, Kat5, Fsd1, Abcb9, mt-Nd3, Atmin, Sh2d1b1, Miga1, Mrpl19, Kazn, Rec8, Eml1, Grb10, Unc5b, Dmac2, Dpp10, Efna5, Nap1l2, Glra1, Hcn2, Nova1, Rgs17, Arhgdig, Lgmn, Ripply3,
Insig1, Whrn, Ntm, Hip1r, Chd6, Lrrc49, Arl2, Lpin1, Pacs2, Clcn6, Blvra, Cdc42ep3, Sod1, Abat, Traf5, Fggy, Paip2b, Hspa4l, Nsmaf, Enpp6, S100b, Slbp, Tead4, KIAA0930, Itgb4,
Ndufs1, Cacna2d2, Mag, Elavl2, Slc20a1, Igsf21, Abcc12, Grm3, Nynrin, Gpr153, Cmtm5, Lig1, Itga10, Hs6st2, Hmgb4, Fbxo3, Prkca, Oprl1, Mrm3, Mobp, Got1l1, Acly, Plcxd2, Dgat1, Bcap31,
Chchd10, Syt2, Arfgef2, E2f3, Spp1, Mcf2, Trpm2, Stxbp1, C4ORF33, Grm8, Esrrg, Samd4, Gpx5, Myc, Kif5a, Mbp, Vwa5b2, Ank1, Dennd2c, Glrb, Ache, Gjc3, Sh2b2, Sesn3, Cfap263,
Gpx3, Camsap3, Ccdc81, Adamtsl2, Kank4, Mgat5, Col16a1, Ltbp3, Coro2a, Ubr4, Hjurp, Vegfb, FAM127C, Pacc1, Polk, Grin3a, Pik3c2b, Hoxc6, Tpra1, Sirt2, Abca2, Gabrq, Msl1, St8sia1, Tsc22d4

Gene list: Dentate gyrus, molecular layer
